PMC11295044-pnas.2403331121.sapp.pdf-117-ARNT_ARNT
Homo sapiens, Harmonizome dataset Rummagene Transcription Factor Associations 2026

Study: PMC11295044
Set type: transcription factor
Association: gene-transcription factor associations from automated text-mining of biomedical literature
Measurement: association by text-mining

Genes (38):
- ABI2 (abl interactor 2)
- AMFR (autocrine motility factor receptor)
- ARGLU1 (arginine and glutamate rich 1)
- CCT8 (chaperonin containing TCP1 subunit 8)
- CDK16 (cyclin dependent kinase 16)
- CEP170B (centrosomal protein 170B)
- COX6B1 (cytochrome c oxidase subunit 6B1)
- DDX3X (DEAD-box helicase 3 X-linked)
- DTX3L (deltex E3 ubiquitin ligase 3L)
- ERBIN (erbb2 interacting protein)
- GADD45GIP1 (GADD45G interacting protein 1)
- HDGFL2 (HDGF like 2)
- HMGN1 (high mobility group nucleosome binding domain 1)
- ISG15 (ISG15 ubiquitin like modifier)
- KCTD10 (potassium channel tetramerization domain containing 10)
- MIB1 (MIB E3 ubiquitin protein ligase 1)
- MRPS7 (mitochondrial ribosomal protein S7)
- MTOR (mechanistic target of rapamycin kinase)
- NDFIP2 (Nedd4 family interacting protein 2)
- PDE4DIP (phosphodiesterase 4D interacting protein)
- RABGGTB (Rab geranylgeranyltransferase subunit beta)
- RPRD1B (regulation of nuclear pre-mRNA domain containing 1B)
- RPS4Y1 (ribosomal protein S4 Y-linked 1)
- RPS8 (ribosomal protein S8)
- SEMA6A (semaphorin 6A)
- SKP1 (S-phase kinase associated protein 1)
- SLC25A5 (solute carrier family 25 member 5)
- SNCG (synuclein gamma)
- SOX4 (SRY-box transcription factor 4)
- SPCS2 (signal peptidase complex subunit 2)
- THUMPD3 (THUMP domain 3 tRNA guanosine methyltransferase)
- TMEM14C (transmembrane protein 14C)
- TOP1 (DNA topoisomerase I)
- UBE2H (ubiquitin conjugating enzyme E2 H)
- UNC13B (unc-13 homolog B)
- USP22 (ubiquitin specific peptidase 22)
- VPS52 (VPS52 subunit of GARP complex)
- ZNF503 (zinc finger protein 503)
